Organism: Caenorhabditis elegans
Source: WormEnrichr library GO Cellular Component AutoRIF Predicted zscore
Set type: genes predicted for the term from their co-expression with genes already linked to it

Genes (200):
lmn-1, cfp-1, C47E8.4, ctf-18, hmg-4, F54D5.5, rad-54.L2, penr-1, emb-5, R07E4.5, ceh-83, ani-1, T22C1.1, T05H10.4, slc-17.2, capg-1, tba-1, hda-3, cfim-2, nrde-3, capg-2, mdf-2, ccep-97, pap-1, sdc-1,
pri-1, R09F10.3, prp-17, sut-6, gfi-3, C16E9.2, rgr-1, fzy-1, T07F8.4, row-1, alg-2, Y106G6H.6, ham-3, tyms-1, swsn-4, mcm-4, tdp-1, rfc-3, dpy-28, rsa-1, swsn-7, tam-1, icp-1, amx-1, zen-4,
flh-3, eftu-2, sftb-1, clec-91, rnh-2, F16B12.6, dut-1, lsd-1, dpff-1, spr-3, prp-31, dnj-23, F33D11.10, ify-1, ceh-40, cdk-4, plk-1, hrpf-1, ctf-4, xpo-1, rnr-2, chdp-1, mcm-6, him-10, F14H3.3,
citk-2, mcm-10, flh-1, utx-1, pig-1, F13B12.1, ari-1.3, tftc-3, F59E12.1, ced-9, parp-2, orc-4, npp-10, cyb-1, mcm-7, hel-1, T04D3.5, ZK1053.4, cyk-4, imp-1, mcm-5, htz-1, F28H6.4, patr-1, C02B10.4,
rnr-1, ubr-5, snfc-5, ZK154.5, set-21, kle-2, mrg-1, pcn-1, cyy-1, scc-1, lag-1, top-2, isw-1, rgs-7, ddx-17, aly-3, swsn-2.2, unc-37, lin-35, mes-4, rif-1.1, wdr-5.1, dscc-1, lin-65, brf-1,
rpa-1, ndc-80, apr-1, dpf-3, epg-2, nasp-2, asd-1, C35E7.5, lin-53, bub-3, cya-1, pbrm-1, mis-12, sna-2, hsr-9, prp-8, ari-1.2, ivph-3, jhdm-1, swan-1, kbp-2, rnp-6, swsn-6, spt-16, C01G6.3,
cdl-1, attf-2, tlk-1, rpa-2, dsh-2, lex-1, ubq-1, pdk-1, cdc-5L, K09E9.3, hrpf-2, ergo-1, hcp-6, fbxl-2, tim-1, efl-1, swsn-9, lrr-1, orc-3, knl-1, cec-5, rtfo-1, skp-1, F10E9.3, set-2,
spr-4, hlh-2, erh-2, ung-1, pen-2, hasp-1, otub-4, eaf-1, bath-42, san-1, dpl-1, inx-3, ska-1, div-1, citk-1, hcf-1, mcd-1, panl-3, mbtr-1, gfl-1, apc-1, syf-3, phf-15, mcm-3, F12F6.1

Gene list: RNAi effector complex (GO:0031332)
